Relations of Homo sapiens SEMG1 in MSigDB transcription factor motif sets, through Pathway Commons

SEMG1 has its expression controlled by MECOM.